GO term: thrombin-activated receptor signaling pathway
Species: Xenopus laevis
Database: Gene Ontology annotations
Description: A G protein-coupled receptor signaling pathway initiated by thrombin binding to its receptor on the surface of a target cell, and ending with the regulation of a downstream cellular process.
Identifier: GO:0070493
Synonyms: thrombin receptor signaling pathway; thrombin receptor signalling pathway
Parent terms: is a G protein-coupled receptor signaling pathway
Aspect: biological process
Evidence codes: IEA electronic annotation

Genes annotated directly: acts upstream of or within, IEA (7):
f2r.L, f2r.S, f2rl1.L, f2rl1.S, f2rl2.L, f2rl2.S, f2rl3.L
